inferior occipital gyrus, left, inferior bank of gyrus
Homo sapiens, Harmonizome dataset Allen Brain Atlas Adult Human Brain Tissue Gene Expression Profiles

Set type: tissue
Association: gene-tissue associations by differential expression of gene across tissues
Measurement: gene expression by microarray

High expression (143):
OR2L3, DEFA3, OR2L2, OR2L8, CICP22, S100A8, MTR, LOC401357, LOC730234, GOLGA1, HHIPL2, SGCG, LOC100133150, PJVK, IFT172, GSTT2, OR2L13, LOC100287869, VCX2, PIN4P1, TAS2R10, VCX, ZSCAN5B, DPP8, RFX8,
DRC4, MYBBP1A, CDKN2C, ADAM32, FMO3, RCN3, ATP6AP1L, PRB1, MYSM1, LOC254028, PTGS1, LINC00342, ABO, POTEF, UGGT2, ATG13, COX7A1, NIPAL2, ZNF541, SLC38A11, KIF16B, MCRS1, AADAT, FBXL17, TUBGCP5,
RB1CC1, GAS7, KCNMB3, EEPD1, LOC100128108, IGFL2, HTR1F, TRPM2, GOLGA2P3Y, TRERF1, TNNI3K, OR2AK2, FES, STKLD1, BHLHE40, LOC728743, ANKRD16, TDRD1, TRAM2, MAGEC3, ASMT, PUS1, DYNC2I1, SACK1D, P4HTM,
SYMPK, IGFL4, OR52K2, ANKRD62, FBXO46, AMMECR1, WSB1, LOC441124, LOC493754, KANSL3, ANGPTL8, ANKRD37, EPHA3, CLSTN1, KRTDAP, OR2M5, BARX2, LYRM7, SH3RF2, RFPL1, LINC01102, ARL4A, GUCA1B, GAA, NLRP3,
ACSM3, TTC21A, SETD4, HERC2, KREMEN1, EIF4E1B, GATAD1, SLC22A9, TRIM41, RHBDL3, CTNNAL1, LMOD3, LOC283788, RNF220, RAI1, DPP4, RTKN2, FOXK1, SNRPGP15, INTS3, DDX28, JDP2, SMUG1, DOK2, CAMK2G,
VIPR2, GNMT, TRIM44, COL5A1, GOT1L1, MOSMO, DCLRE1A, BMP8A, RPL23AP64, PTK2, AHR, UNC5CL, PCNT, SYCP2, PRH2, PRB2, PLEKHA1, KAT2A

Low expression (355):
ECHDC3 IRF2BPL LOC401176 TP73 TMEM182 PRMT6 DAND5 HCG9 ATF5 PIMREG CRB3 LOC100133211 H2BC10 MTARC1 NFATC1 TMEM102 DCST2 BPIFB3 SCML4 TMEM52 LOC441228 CABP4 PBDC1 TP53 ST14
NTN3 SLC7A3 PRSS53 EPHA8 ARHGEF5 RSPH14 NANP CTU1 ASPG CIMAP1B PGF TAC4 CIB2 NPY6RP MOCOS KRTAP19-5 PTGES2-DT MMUT H2BC17 OR10Q1 DUSP13B DBX1 SPATA6L TACR2 KRTAP12-4
CBLN3 KLK15 C4BPA FCGR3B H2BC26 H2AC12 SLC17A3 PARP10 H2BC3 PSKH2 RGS8 ACER1 KRTAP8-1 BIN3-IT1 MPZ GALR2 H2BC9 LOC100288560 CBLC MANF ANKRD53 ITGAD SLC19A1 LCN8 SMPDL3B
PRDM10-DT OR10G8 GDPD4 RDH14 TSTD3P TMEM167A ST20-AS1 H2BC11 ADIG CWC15 SHOX2 LYPD2 TYMP FOXE1 TZMP1 FABP5P3 FCGBP KRT17P5 POLR2L CLEC10A ACE MRGPRE GDF5 FGFR4 KLF16
CSF1 POLR2J CHAC2 S100A14 ARHGAP4 HMGA2 SNRPF SFMBT2 SLCO6A1 CELA1 EPS8L1 NDUFV3 LMNTD2 RUSC1-AS1 PI3 SPMIP8 FOLR1 H2BC7 KRTAP4-5 MIR99AHG SLC5A5 H2BC6 CALR MPZL1 LINC00886
H2BC13 CASP12 RAD51 MIR1-1HG OAZ3 H2BC14 CERS5 ZNHIT2 NDST4 PKP1 TIMM8B EFNA2 FUT7 ADAM29 FZD9 GRID2 NFATC4 WNK4 SPATC1L NXNL1 IL31 PSME1 VDR MXRA8 XPNPEP2
PRF1 ERC1 IGSF10 SERF1B CDC45 CREB3 SPMIP9 FAM124B PTH2 SCIMP ITPRID1 LOC391722 TENM1 TMEM61 BAG2 KLHDC7A TTR SPRED3 BTN2A3P CAPSL PRRX1 MYL2 KLK4 ATXN1L H2AC25
WTIP CIB3 NAPSA LPO ST8SIA2 ACSM2B CEP70 SYCN PHF7 ANKEF1 CSF2RB H2AC13 MYL11 HAS1 CD6 LRRN2 MASP1 INTS12 GPN1 OR4P4 PLA2G12A MAP2K7 PLEKHA8P1 ZNF843 PCYT1A
SLC4A1 LCE4A H2AC16 KCNG2 NTF3 CCDC166 SPRYD4 PYGO1 GOLPH3L MXRA7 S1PR1 RAVER2 SNAI2 DLL4 HCST H2AB2 LOC284072 ERCC2 POM121C LMCD1 SGCB EXOC5 H2AC1 H2BC4 F11
UGGT1 PLEKHO2 FGFBP1 IRX1 WDR86-AS1 F2R SMTNL2 SLA STK17A OR11H12 POU4F1 IL38 SACK1E PRSS42P RAB8A MS4A6E TIMCC TWIST2 CLPS POM121L4P SERINC4 FAM174C HOXA3 IDO1 EFNA4
GABRR1 FBXL8 FXYD3 PHEX NCCRP1 EPHX3 PROCA1 KLK12 LHB PCBD1 LINC01144 PRLH LOC100288798 H4C8 MMAA NEBL NR0B2 RPN2 DR1 CLCNKB CACNG5 ABI3 FZD1 CDK15 SUGCT
KRTAP4-3 VMAC GUCA2A ALDH3A2 ETV2 FOXJ1 OBP2B ETV3 DCAF4L2 C2CD4A THRSP KRT34 RFX2 PLA2G4F FABP5 CRLF2 TMEM72 KLF7 PRSS57 FAM186B B3GALT5-AS1 TRHR LTB4R2 LINC01565 GPR25
MYORG OTX2 HAND1 EIF2B3 CIMAP1A ZNF844 ZDHHC12 MOB1A NKAIN4 ANKLE1 FAM167A-AS1 SIGMAR1 RNF151 NATD1 PRSS45P PGAP1 TMC5 CNN3 ARHGAP12 PRRG2 OTOS MUC3B LOC401480 SMIM30 PEX6
H4C6 ATG12 ZNF525 APRT YIF1B SLC16A8 LILRB5 ESRRB TFPI2 OR1S1 MRPL23 FXYD1 MUC1 PPY DNAJC3 RAB39A PLCD3 TCEAL9 LINC00205 WAS PDE5A CIMIP2C CGAS PRR35 TIMCCP1
FGFR1 DEFB132 ABCC6 ARSI C19orf53
